V4L(WBbt:0004894)
Caenorhabditis elegans, WormEnrichr library Anatomic Associations WormBase 2018

Set type: genes associated with an anatomical structure

Genes (18):
- vab-1 (Ephrin receptor 1)
- dpy-19 (C-mannosyltransferase dpy-19)
- daf-3 (Smad protein daf-3)
- lin-22 (Helix-loop-helix protein lin-22)
- cye-1 (G1/S-specific cyclin-E)
- nhr-168 (Nuclear Hormone Receptor family)
- egl-18 (Putative transcription factor egl-18)
- ceh-16 (Homeobox protein engrailed-like ceh-16)
- cki-1 (Cyclin-dependent kinase inhibitor 1)
- nhr-25 (Nuclear hormone receptor family member nhr-25)
- ceh-20 (Homeobox protein ceh-20)
- kcnl-2 (Calmodulin-binding domain-containing protein)
- cdh-3 (Cadherin-3)
- plx-1 (Sema domain-containing protein)
- cam-1 (Tyrosine-protein kinase receptor cam-1)
- scc-1 (Sister chromatid cohesion protein 1)
- peb-1 (FLYWCH-type zinc finger-containing protein peb-1)
- rnt-1 (Runt-related transcription factor rnt-1)
